Organism: Bos taurus
Source: Gene Ontology annotations
Aspect: biological process
Evidence codes: IEA electronic annotation; ISS sequence or structural similarity

Genes annotated directly (3):
- GCK (glucokinase): involved in, IEA
- NAXD (NAD(P)HX dehydratase): involved in, IEA
- NAXE (NAD(P)HX epimerase): involved in, ISS

Further genes annotated to more specific terms (78):
- BPGM (bisphosphoglycerate mutase)
- GOT1 (glutamic-oxaloacetic transaminase 1)
- HK1 (hexokinase 1)
- KYNU (kynureninase)
- NADK (NAD kinase)
- PGK2 (phosphoglycerate kinase 2)
- ENO3 (enolase 3)
- KMO (kynurenine 3-monooxygenase)
- HK2 (hexokinase 2)
- ADPGK (ADP dependent glucokinase)
- G6PD (glucose-6-phosphate dehydrogenase)
- RBKS (ribokinase)
- MDH1B (malate dehydrogenase 1B)
- SLC25A11 (solute carrier family 25 member 11)
- FMO2 (flavin containing dimethylaniline monoxygenase 2)
- PNP (purine nucleoside phosphorylase)
- SPSB1 (splA/ryanodine receptor domain and SOCS box containing 1)
- G5E6K1
- ACO1 (aconitase 1)
- ALDOC (aldolase, fructose-bisphosphate C)
- HAAO (3-hydroxyanthranilate 3,4-dioxygenase)
- GPI (glucose-6-phosphate isomerase)
- PKLR (pyruvate kinase L/R)
- PGAM1 (phosphoglycerate mutase 1)
- IDH2 (isocitrate dehydrogenase (NADP(+)) 2)
- PGK1 (phosphoglycerate kinase 1)
- PFKL (phosphofructokinase, liver type)
- ALDOB (aldolase, fructose-bisphosphate B)
- PFKM (phosphofructokinase, muscle)
- SLC25A13 (solute carrier family 25 member 13)
- PGD (phosphogluconate dehydrogenase)
- NADK2 (NAD kinase 2, mitochondrial)
- ENO2 (enolase 2)
- PKM (pyruvate kinase M1/2)
- IDH1 (isocitrate dehydrogenase (NADP(+)) 1)
- PGAM2 (phosphoglycerate mutase 2)
- MDH1 (malate dehydrogenase 1)
- AFMID (arylformamidase)
- NADSYN1 (NAD synthetase 1)
- PGLS (6-phosphogluconolactonase)
- NUDT17 (nudix hydrolase 17)
- SARM1 (sterile alpha and TIR motif containing 1)
- ENO4 (enolase 4)
- SLC25A12 (solute carrier family 25 member 12)
- NUDT12 (nudix hydrolase 12)
- NMNAT1
- PFKFB2 (6-phosphofructo-2-kinase/fructose-2,6-biphosphatase 2)
- NOCT (nocturnin)
- NNT
- ENO1 (enolase 1)
- QPRT (quinolinate phosphoribosyltransferase)
- ME1 (malic enzyme 1)
- ASPDH (aspartate dehydrogenase domain containing)
- GPD2 (glycerol-3-phosphate dehydrogenase 2)
- RPIA (ribose 5-phosphate isomerase A)
- GAPDHS (glyceraldehyde-3-phosphate dehydrogenase, spermatogenic)
- LOC790312 (purine nucleoside phosphorylase)
- RPE (ribulose-5-phosphate-3-epimerase)
- VCP (valosin containing protein)
- NAPRT (nicotinate phosphoribosyltransferase)
- E1B959
- TKT (transketolase)
- SHPK (sedoheptulokinase)
- TALDO1 (transaldolase 1)
- MDH2 (malate dehydrogenase 2)
- LOC112447087 (bisphosphoglycerate mutase)
- UCP2 (uncoupling protein 2)
- PARP14 (poly(ADP-ribose) polymerase family member 14)
- HK3 (hexokinase 3)
- NMNAT2
- SLC25A22 (solute carrier family 25 member 22)
- NAMPT (nicotinamide phosphoribosyltransferase)
- GAPDH (glyceraldehyde-3-phosphate dehydrogenase)
- TPI1 (triosephosphate isomerase 1)
- HKDC1 (hexokinase domain containing 1)
- ALDOA (aldolase, fructose-bisphosphate A)
- IDO2 (indoleamine 2,3-dioxygenase 2)
- PFKP (phosphofructokinase, platelet)

GO term: nicotinamide nucleotide metabolic process
The chemical reactions and pathways involving nicotinamide nucleotides, any nucleotide that contains combined nicotinamide.
Identifier: GO:0046496
Synonyms: nicotinamide nucleotide metabolism
Parent terms: is a nucleotide metabolic process; is a pyridine-containing compound metabolic process
Child terms with annotated genes: glycolytic process (31); NADP+ metabolic process (21); nicotinamide nucleotide biosynthetic process (16); NAD+ metabolic process (32)
